Organism: Homo sapiens
Source: ChEA3 tissue library, skin
Content: genes co-expressed with the factor in samples of this tissue

Co-expressed genes (300):
SCGN, POU4F3, KRT20, RP11-93O17.1, GPR6, GM2AP1, REXO1L8P, AF228730.13, AKAIN1, NHLH1, UNCX, MTATP6P20, LHX3, VN1R34P, IGLCOR22-2, PCP4, RCC2P5, CTD-3187F8.12, CD5L, NSG2, USH1C, GRAMD4P1, ELAVL4, RP11-478B11.2, RP11-272P10.3,
RCC2P3, RP11-49P4.7, SPIC, TMEM132E, TRBV25OR9-2, HPCA, GEMIN8P3, RXFP3, DUSP5P2, TRBV24OR9-2, TMEM74, CTD-2012B7.1, TP73, KRTAP10-13P, ATOH1, ESRRG, NKX2-2, MTND3P10, ENTPD8, RPL5P16, RIMBP2, DNTT, NRXN1, USH2A, C10orf120,
UBE2MP1, KCNH6, MYO15A, SEZ6L, RP11-667M19.5, CBFA2T3, SLC6A3, SYN2, GRIN3A, TSNAX-DISC1, TLX3, HEPACAM2, RP11-352B15.5, GCNT1P2, FMO8P, FOXN4, GFI1, AVIL, XKR7, NEFM, RP5-875O13.7, GUSBP8, CTC-490E21.12, RP11-147B8.1, CIMIP2C,
MTCL3, NEFL, RP4-669B10.6, LACTBL1, CRYBA2, DCX, NEUROD6, RPSAP48, NLRP9P1, KCNC1, RP11-112J1.3, ACTL6B, CTC-447K7.1, CDK5R2, MYT1, CNR1, YBX2P1, ATP2B2, CICP5, SLIT1, DACH1, RP11-289I10.2, RP11-546B8.6, RP11-463C8.4, CHGA,
RBFOX1, SYT13, RP11-514O12.4, TSSK1A, CLEC18C, CADM1, ADAM11, ATP2B3, PLPPR1, KIF19, GOLGA8UP, BRD9P2, CPLX2, KCNQ4, PPP3R2, CHRNB2, ASXL3, OR7E90P, KAAG1, SEZ6, DCANP1, CNTN2, TMEM179, CHCHD2P9, IQSEC3,
CCER2, NCALD, GON4L, RP11-38O23.4, SPPL2B, SLC4A1, BARHL1, RCC2P6, GNAO1, CELF3, CCNL1, DTX1, CBFA2T2, OR5K2, CPE, CTC-457E21.4, CPLX1, CXXC4, ISLR2, PRPH, NTMT2, ASCL1, PPIAP31, ANKRD26P3, CFAP251,
CACNA1B, RP11-701H24.9, ECEL1, GABRD, FEM1A, RP11-101E5.7, NEXMIF, NDUFV3, UNC79, CSH1, CDH23, RP5-837I24.1, ZSWIM5P1, KCNH7, HES6, HOOK1, APOOL, DISP3, RP11-216M21.8, VDAC1P8, NRXN3, DPP10, SEMA3E, ZDHHC23, GRIN1,
DIS3L2P1, CBX3P9, KCNH2, PCSK2, KCNJ2, TXNDC16, FCGR2A, RP11-214K3.5, MGAT3, CHRNA3, RBMX, RP11-456J20.1, AL021546.6, FOXJ1, DMRTB1, CSRNP3, CCAR1, HEY2, IGSF21, BEST3, AUTS2, PAX2, GFRA2, GADD45G, ONECUT2,
BHLHE22, AC016700.4, PCDH11Y, TMEM25, MYO3A, MLNR, RAB3IP, RP13-122B23.9, HEPACAM, SLITRK1, SHTN1, ZNG1C, KCNT1, SLC35D3, CNIH2, HYAL6P, LRRC38, ACTG1P4, RLIMP2, LGMNP1, BTN3A2, NOP56, ST6GALNAC5, MAP7D2, ZNF711,
MARCHF6, RP11-530N7.2, REEP1, PKDREJ, DLK1, GBX1, RP11-467L19.11, SPSB4, KCNK13, ANP32CP, DACH2, KCND2, PKIB, ANK1, DRGX, SYT9, COL9A2, BSN, ARHGEF7, ZNF859P, RP11-213G2.3, KIF5C, ZMYM2, KISS1R, GPR156,
GPM6A, RP11-384B12.3, BPIFB6, CACNA2D2, MAGED4, RAB12, WBP1, TAFA1, SCG3, RADIL, RP11-104C4.6, MYO6, L3MBTL4, MTCYBP21, TAF12, ILDR2, RORB, BCL6B, B3GALT5, TPSG1, PHACTR1, KMT5AP1, TAC3, ZBTB18, CDKAL1,
GPR158, POU4F2, KDM2B, CARMIL2, LPAR4, ARK2C, PCDH8, NXPH1, OTUD7A, SPTBN4, PHYHIPL, YY1, H3-3A, CELSR3, LONRF2, PTPRO, LRRTM1, OTULINL, CCNJ, OXA1L, LRAT, FZD3, CCDC152, GNL3, PHF10

Transcription factor: INSM1 (INSM transcriptional repressor 1)
